Transcription factor: ZBTB25 (zinc finger and BTB domain containing 25)
Species: Homo sapiens
Database: ChEA3 tissue library, endocrine glands
Content: genes co-expressed with the factor in samples of this tissue

Co-expressed genes (300):
ZNF713, RP11-804M7.1, CNKSR3, TMEM154, HAP1, CMB9-22P13.1, RPS6KA5, FAM227A, PIPOX, LILRA5, SCRG1, GSTT4, CFAP97D1, CYB5R5, HNRNPA1P54, ZNF26, RP11-34P1.1, INO80C, MTND4P35, MRPS17P1, CRX, ZNF90, TOGARAM2, FBXO27, NMNAT1,
ZNF37BP, SMYD4, C2orf81, DSG3, SLC36A2, KCNB1, GPLD1, IGHVII-20-3, MRPS17, GNRHR2, PPM1K, CHST5, LRMDA, SANBR, GDPGP1, MTCYBP18, ZNF527, RHD, CMC2, TFR2, SLC35E3, CTD-2542C24.2, RP11-339B9.1, MTO1, AC073065.3,
MITD1, DISP2, COQ6, MEFV, IGHVII-30-43, PLCXD1, AP003068.18, MTRNR2L13, PSMD10P2, EIF5AL1, MBD5, OLA1P3, PLEKHM1P1, FOXP1, CACNA1A, ZNF493, AP4S1, ZNF506, GRK4, ANKS4B, SLC7A14, ZNF573, RP11-176H8.1, CATSPERG, SLC27A5,
AQP6, MPV17L, TIPE1, C1orf167, BNIP3P28, UQCRHL, C3orf70, FAM221A, PGBD4, C15orf40, AL354828.2, HSPD1P6, RIPOR2, ATP5F1EP2, KAT7, PSMG4, YWHAQP5, INGX, RPSAP48, MYO15A, EFNA5, AFG2A, CYP3A5, ZNF397, PRKN,
ANKS1B, RNF125, PNPT1, DUSP28, SCIN, RSKR, SULT1C4, FAAP24, RHBG, MMS22L, RP11-252A24.2, FTLP3, RP11-551L14.4, CDKL1, KIR3DX1, RP11-624J6.2, RP11-38O23.4, LCMT2, NEGR1, CEP76, ZNF93, NPFFR1, MMACHC, CICP27, PTCHD1,
GPR157, RASGRP3, CA5A, RP11-229P13.2, GPM6A, C14orf39, MTCO2P22, METTL2B, ZNF347, AFF3, RBM28, TAF8, CTC-543D15.1, DNMT3A, BTN3A2, PPP2R3B, ZNF302, ZNF665, BEND2, TCEANC, LRRC37A, RP11-124D2.7, FBXO48, AFMID, ZNF382,
RPLP0P2, DEPDC4, MYLK3, RPGRIP1L, ZNG1E, AC006509.7, SCLY, AC111200.2, FBXO36, PSTK, ZNF726, OLA1P2, PANO1, KIF6, AC016712.1, GEMIN6, TCEANC2, ZNF557, SEPTIN7P2, KLRD1, RPS26P4, RP4-728D4.3, C16orf95, RP11-324H7.1, POU2AF1,
NOS1, UPB1, PRND, TFAP4, KLLN, RP13-93L13.2, TMIGD2, ZNF790, NIM1K, ZNF562, RP11-64C12.3, SPIB, NKIRAS2, C2orf68, LRRC74B, PDP2, VRK3, HEPACAM, KRT18P59, C5AR2, RBM22P2, MTPAP, NR5A2, BTBD7P1, PLAG1,
ZG16, RAD52, ALG14, FAM106A, PLEKHA3, RPS26P34, ABT1P1, CD3G, NUGGC, WDR17, RP11-329J18.4, FFAR4, MTND1P10, CFAP251, PTGIR, GTF2IP13, TYW5, ZNF708, MIX23, CLEC7A, CNDP1, PHACTR1, RP11-438N5.2, EMX2, RP11-111M22.2,
RP11-390M11.1, ACSL6, FAM161A, CYB5R4, CHST12, RILPL1, GALR1, DPP6, L2HGDH, LIN28A, ANXA13, GTF2H5, ZNF3, NANOG, PIAS2, ZSCAN12, AC000367.1, LPAR4, TMC1, PRXL2C, ACVR2B, UBBP4, RBM17P4, GSTO2, NCALD,
ZNF101, ZNF490, COMMD4, SENP5, TIPIN, RP11-628J14.1, NPM1P18, ADH4, BKGD, CTC-281F24.3, AC096775.2, THUMPD3P1, RP11-307A17.2, SLFN12L, UBE2L5, PTK6, GRM3, GPALPP1, HNRNPA1P72, RP11-539G18.1, FGF23, USP8, LSM3P4, MR1, RPL7AP23,
AC069542.1, RP11-487I5.4, RPS20P32, OR5B1P, DNAJC5B, GEMIN2, RP11-226E21.4, SERPINA10, RP3-378P9.2, POLR3K, CYCSP11, C1QBPP1, KLHL7, HMGN1P10, ZNF225, RPS16P8, CNOT9, RP11-156F23.2, RP11-402G3.4, FRMPD1, RAD51D, TRIM51HP, TUBAP4, CTD-2245F17.3, RP11-77O7.1
